GO term: protein C inhibitor-thrombin complex
Species: Canis lupus familiaris
Database: Gene Ontology annotations
Description: A heterodimeric protein complex that contains protein C inhibitor (SERPINA5) and thrombin (F2); formation of the complex inhibits the serine protease activity of thrombin.
Identifier: GO:0036028
Synonyms: PCI-thrombin complex; plasma serine protease inhibitor-thrombin complex; protein C inhibitor-coagulation factor II complex; protein C inhibitor-F2 complex; serpin A5-thrombin complex; SERPINA5-thrombin complex
Parent terms: is a serine protease inhibitor complex
Aspect: cellular component
Evidence codes: IEA electronic annotation

Genes annotated directly (1):
- SERPINA5 (serpin family A member 5): part of, IEA
